Disease: parietal foramina
Species: Xenopus laevis
Database: Alliance of Genome Resources disease annotations
Description: An inherited neural tube defect that is characterized by enlarged openings in the parietal bones of the skull, has material basis in mutation in the ALX4 gene or MSX2 gene.
Identifier: DOID:0060285
Synonyms: Caitlin marks; Catlin marks; Cranium Bifidum, Hereditary; Cranium Bifidum Occultum; Enlarged Parietal Foramina; foramina parietalia permagna
Parent terms: is a neural tube defect; is a Encephalocele
Evidence codes: IEA electronic annotation

Associated genes (4):
- alx4.S (ALX homeobox 4 S homeolog): implicated via orthology, IEA based on ALX4 (Hsa)
- msx2.L (msh homeobox 2 L homeolog): implicated via orthology, IEA based on MSX2 (Hsa)
- alx4.L (ALX homeobox 4 L homeolog): implicated via orthology, IEA based on ALX4 (Hsa)
- msx2.S (msh homeobox 2 S homeolog): implicated via orthology, IEA based on MSX2 (Hsa)
